GO term: U1 snRNA binding
Species: Arabidopsis thaliana
Database: Gene Ontology annotations
Description: Binding to a U1 small nuclear RNA (U1 snRNA).
Identifier: GO:0030619
Parent terms: is a snRNA binding
Aspect: molecular function
Evidence codes: IBA biological aspect of ancestor; IDA direct assay; IEA electronic annotation; IPI physical interaction

Genes annotated directly (3):
- U1-70K (U1 small nuclear ribonucleoprotein-70K): enables, IEA; IBA
- AT1G13030 (sphere organelles protein-like protein): enables, IDA PMID:23320094; IPI with RNAcentral:URS000037A8FF_3702 PMID:23320094; IBA
- AT4G03120 (C2H2 and C2HC zinc fingers superfamily protein): enables, IEA

Genes annotated directly: enables, IBA (4):
- AT3G10845 (RNA-binding (RRM/RBD/RNP motifs) family protein)
- AT3G48840 (RNA-binding (RRM/RBD/RNP motifs) family protein)
- U1A (spliceosomal protein U1A)
- AT3G48835 (polynucleotide adenylyltransferase domain/RNA recognition motif protein)
